Organism: Homo sapiens
Source: Probes & Drugs

Targets (10):
- ALDH1A1 (aldehyde dehydrogenase 1 family member A1): biochemical pActivity 5.0
- HPGD (15-hydroxyprostaglandin dehydrogenase): biochemical pActivity 4.55
- LMNA (lamin A/C): biochemical pActivity 4.5
- DNAB: biochemical pActivity 5.54
- FFP: biochemical pActivity 4.35
- MEN1 (menin 1): biochemical pActivity 4.7
- TGR: biochemical pActivity 5.45
- KMT2A (lysine methyltransferase 2A): biochemical pActivity 4.7
- RORC (RAR related orphan receptor C): biochemical pActivity 4.45
- RAD51 (RAD51 recombinase): biochemical pActivity 5.31

Compound: PD226479
